Organism: Canis lupus familiaris
Source: Gene Ontology annotations
Aspect: cellular component
Evidence codes: IEA electronic annotation

Genes annotated directly (2):
- C1QA: part of, IEA
- C1QC: part of, IEA

GO term: complement component C1q complex
A protein-containing complex composed of six subunits of each of the three homologous polypeptide chains C1QA, C1QB, and C1QB. It is a subunit of the complement C1 complex. In addition to complement activation, C1q appears to have roles in homeostasis and cellular development, superoxide (O2-) production by neutrophils, blood coagulation and neurological synapse pruning.
Identifier: GO:0062167
Synonyms: C1q; Complement 1q
Parent terms: is a extracellular protein-containing complex
